Epicoccum sorghinum: curated Gene Ontology annotations
Source: UniProt-GOA
Evidence codes: EXP inferred from experiment; IDA direct assay; IMP mutant phenotype

extracellular region (cellular component, GO:0005576)
- A0A0A7LRQ7 (Polyglycine hydrolase): located in, IDA PMID:25966977; located in, IDA PMID:36762862; located in, IDA PMID:35240278

effector-mediated suppression of host defense response (biological process, GO:0140590)
- A0A0A7LRQ7: involved in, IDA PMID:25966977; involved in, IDA PMID:36762862

serine-type endopeptidase activity (molecular function, GO:0004252)
- A0A0A7LRQ7: enables, IDA (has input UniProtKB:P29022) PMID:36762862; enables, IDA PMID:25966977; enables, IDA PMID:35240278
